Organism: Mus musculus
Source: MSigDB 2026.2.Mm, Mammalian Phenotype Ontology

Members (694):
1500009L16Rik, 1700034E13Rik, 2700097O09Rik, 6430548M08Rik, Aak1, Abca13, Abca17, Abcb11, Abcb4, Abcc12, Abcc2, Abcd3, Abcg5, Abcg8, Abi3bp, Acbd5, Acox1, Adar, Adcy6, Adgrb3, Adipor1, Adora2b, Adprs, Afap1l2, Aff2,
Aff3, Agap1, Agl, Agpat1, Ahcyl1, Ajuba, Akap7, Akap9, Alb, Aldh1a3, Aldh2, Alk, Alkbh8, Alpl, Amacr, Amfr, Anapc1, Ank, Ankib1, Ankrd28, Ano5, Antxr2, Aopep, Ap1ar, Ap2a2,
Ap3s1, Ap4e1, Ap4m1, Apoc4, Aqp1, Aqp3, Arhgef2, Arhgef4, Arpc1b, Arr3, Arrb2, Arrdc5, Arv1, Arvcf, Asb7, Asf1a, Asgr1, Ash2l, Aspa, Asphd1, Asxl1, Asxl2, Atg4b, Atp11c, Atp13a3,
Atp2a2, Atp5if1, Atp6v1b2, Atp6v1h, Atp8b1, Atp8b2, B4galnt2, Baat, Bach2, Baz2a, Baz2b, Bbs4, Bbs5, Bcorl1, Bcs1l, Bdkrb1, Blcap, Bnip2, Bpnt1, Brip1, Bscl2, Bzw2, C3, C9orf72, Cacna2d1,
Cadps2, Calcr, Camsap3, Cant1, Card11, Ccdc117, Ccdc18, Ccdc50, Ccnd2, Ccnt1, Cdc37, Cdc42, Cdca8, Cdh11, Cdkl4, Cdkn2aip, Cdkn3, Cecr2, Cep19, Cep43, Cfap36, Cgref1, Chd7, Chd9, Chn1,
Cibar1, Cidea, Cidec, Cimip6, Clcn7, Clcnka, Clcnkb, Cldn3, Clock, Clpp, Clptm1l, Cmah, Cmtm7, Cnih2, Cnmd, Cnn1, Cnot4, Cnot6l, Cog6, Col10a1, Col1a1, Col1a2, Col9a2, Coro1c, Cpe,
Creb3l1, Csf1, Csnk1g3, Csnk2a2, Ctdsp1, Cth, Ctsa, Ctsk, Cyb561, Cyb5b, Cyb5d1, Cyp17a1, Cyp19a1, Cyp27a1, Cyp27b1, Cyp2c23, Cyp2c70, Cyp7a1, Cystm1, Daam2, Dap3, Dbil5, Dbn1, Dbnl, Dcaf15,
Dcaf5, Dcun1d3, Degs1, Dennd5b, Denr, Depdc5, Dgkk, Dicer1, Dipk1a, Dlx3, Dmd, Dmp1, Dnah1, Dnai3, Dnajb11, Dnajc17, Dnm2, Dpp9, Drc7, Dsg2, Dst, Dtx3l, Dtx4, Dym, Dynll1,
Edc3, Egfem1, Eif4g2, Elk3, Elk4, Ell2, Elmod1, Elovl5, Elovl6, Enc1, Endov, Enkur, Enpp1, Entpd5, Epg5, Eps15l1, Eps8l2, Erc1, Ewsr1, Exoc6, Fads1, Fam120a, Fam163a, Fam20c, Fbf1,
Fbn2, Fbrs, Fbxl3, Fcgbp, Fech, Fgf14, Fgf23, Fhip1b, Fhip2a, Fhl1, Firrm, Flywch1, Fnbp1, Fndc9, Foxj3, Fuom, G3bp1, Gad2, Galk2, Galnt18, Galnt3, Gas6, Gatad2b, Gatm, Gbp7,
Gbx1, Gcdh, Gck, Gde1, Gemin4, Gimap6, Gja6, Glmp, Glrb, Glrx3, Glyctk, Gm45799, Gnb4, Gnptg, Golga3, Golph3, Golt1a, Gpld1, Gpr87, Gprasp2, Gprc5c, Grhl3, Gria1, Gse1, Gsk3a,
Gstm5, Gtf2ird1, Gulo, Gzf1, Hacl1, Has3, Hbs1l, Hcar1, Hdac10, Hdac4, Hdac7, Hdgfl2, Hectd1, Herc1, Hexb, Hgsnat, Hibadh, Hikeshi, Hnrnpab, Hook3, Hoxa2, Hpca, Hpn, Hpse2, Hr,
Hsd17b1, Hsp90aa1, Iah1, Idua, Ifi27l2a, Ift88, Igfbp6, Il2ra, Ing4, Inmt, Ipp, Irag1, Irak2, Irf3, Irgm1, Itch, Itgb8, Itsn1, Jag1, Jak1, Jarid2, Jmjd4, Katnal2, Kbtbd8, Kcne1,
Kcnma1, Kctd1, Kctd15, Khdrbs3, Kif12, Kif13b, Kif3c, Kiss1r, Klc3, Klhdc10, Klhl3, Kmt2b, Kmt2d, Kptn, Kremen1, Krt87, Kyat1, Lama4, Larp6, Lbr, Lclat1, Lcp1, Ldha, Ldlrad1, Lepr,
Leprotl1, Lhx1, Limd1, Lmna, Lmnb1, Lmtk2, Loxl4, Lrba, Lrig1, Lrig3, Lrp1, Lrrc41, Lrrc8d, Lrrfip1, Lrrk1, Lsm1, Lss, Ltn1, Lypla1, Lyplal1, Man2a1, Map3k7, Map7, Marchf6, Marco,
Masp1, Mast3, Mcts1, Me1, Mettl24, Mfsd1, Mgrn1, Miga1, Mindy1, Mir122, Mmaa, Mmd, Mmp13, Mocos, Mpg, Mpig6b, Mprip, Mrap2, Mrpl3, Msi2, Mstn, Mta3, Mtmr2, Mtmr3, Mtss1,
Mxd4, Mybbp1a, Myl2, Mylip, Myo6, Mysm1, Naa10, Nacc2, Naga, Ncald, Ncam2, Nck1, Ncoa1, Ndufb9, Nfe2l2, Nfic, Nfkb1, Ngfr, Nherf2, Nlk, Nlrp2, Nmt2, Nog, Nop10, Npr2,
Npr3, Npy5r, Nr0b1, Nrn1l, Nrxn1, Nsd3, Nt5e, Nucb2, Nufip2, Nxn, Oat, Ociad2, Ocstamp, Odaph, Ostm1, Pak6, Pax4, Pcsk9, Pdcd6ip, Per2, Pgap4, Pgc, Phc3, Phex, Phf14,
Phkb, Phykpl, Pik3c2a, Pip5k1c, Pitpna, Pitpnc1, Pitx3, Pkd1, Pkig, Pkp4, Pla2g2e, Pla2g4e, Pla2g5, Pla2g7, Plekhf2, Plekhm2, Pls3, Pmp22, Polr3d, Postn, Pou2af3, Ppargc1a, Ppia, Ppp2r3a, Ppp2r5c,
Prkaa2, Prkab1, Prkcz, Prkra, Prrt2, Pstpip2, Ptgis, Ptp4a1, Ptpn23, Pttg1ip, Pus10, Pwwp3a, Pxk, Pygm, Rab3gap1, Rab3gap2, Rab3ip, Rab4b, Rab5c, Rac1, Rbfox3, Rbms1, Rbmx, Rbpms, Rcn1,
Rdx, Retreg3, Rfxank, Rgl3, Rhd, Ric1, Rit1, Rnf10, Rnf148, Rogdi, Rora, Rps6kc1, Rrad, Rrm2b, Rsad2, Rspo1, Rwdd1, Rxfp2, Rybp, Sart1, Satb2, Sbf1, Scfd2, Scg5, Scn4a,
Sec14l1, Sec24a, Sec31a, Selenbp1, Sema4d, Septin6, Serping1, Setd1a, Sez6l, Sgms1, Sgsh, Sgta, Sh3pxd2a, Shroom2, Sik1, Sik3, Ska2, Slc10a1, Slc12a1, Slc16a2, Slc20a2, Slc24a4, Slc25a4, Slc2a12, Slc34a1,
Slc35d1, Slc38a10, Slc39a5, Slc3a1, Slc44a3, Slc51b, Slc5a11, Slc5a5, Slc8a3, Slx1b, Smad3, Smarcal1, Smarcb1, Smim8, Snx15, Snx8, Sod2, Sorbs2, Sox17, Sox18, Sox4, Sp7, Spice1, Spin1, Spink12,
Spred1, Spryd3, Sst, Stat1, Stc2, Stimate, Stx16, Stx6, Stxbp5l, Suco, Supt7l, Syncrip, Syt17, Tafa4, Tanc2, Taok2, Tbc1d10a, Tbc1d16, Tbc1d20, Tbc1d22a, Tbx3, Tcf20, Tcf7, Teddm1a, Tek,
Tent4a, Tent5a, Tex261, Tfeb, Tgds, Thra, Timm8a1, Tlk1, Tm6sf2, Tmem106b, Tmem116, Tmem127, Tmem129, Tmem131, Tmem203, Tmem218, Tmem237, Tmem240, Tmem248, Tmod1, Tmtc2, Tnfaip1, Tnfrsf11b, Tnip1, Tnks,
Tnxb, Top2a, Topors, Tox, Tpd52l1, Tppp, Tram2, Trappc10, Trex1, Trip13, Trpc1, Trpm7, Tspoap1, Ttc28, Tuba1c, Tuft1, Twf1, Twist1, Txnip, Tyw1, Uaca, Ube3c, Ubp1, Ubqln4, Uchl1,
Uckl1, Umod, Uqcrh, Usp1, Usp12, Usp20, Usp30, Usp47, Usp53, Utp4, Vax1, Vdr, Vps13b, Vps13c, Vsig4, Vti1a, Wac, Wars1, Wbp1l, Wdr37, Wdr45, Wdr47, Wsb2, Wwox, Xdh,
Xrcc5, Xylb, Yae1d1, Ydjc, Yif1a, Ypel3, Zbtb20, Zfp266, Zfp280d, Zfp281, Zfp423, Zfp469, Zfp513, Zfp60, Zfp644, Zfp664, Zfp961, Zmym2, Zzef1

Gene set: MP_ABNORMAL_CIRCULATING_ALKALINE_PHOSPHATASE_LEVEL
any anomaly in the concentration in the blood of the enzyme which hydrolyzes orthophosphoric monoesters; low levels are seen in cases of hypophosphatasia
Exact source: MP:0000202
